Organism: Mus musculus
Source: Enrichr library Mouse Gene Atlas
Set type: genes expressed above or below average in a tissue or tissue sample
Resource: http://biogps.org/downloads/

Genes (667):
Zfp286it, C77068, D9Ertd26e, H2bc6, D7Ertd783e, Trim61, C87122, 1810028F09Rik, Jtb, 4930557J02Rik, Slc41a1, Aqp12, 2700080J24Rik, Cux2, 4930488N15Rik, Zfp14, Eif2ak3, Vmn1r49, 4930569F06Rik, Arhgdig, Plppr1, Nktr, Ska1, Fndc8, 4930519A11Rik,
9530078B04Rik, Msx3, 2610008G14Rik, Dnah8, Timm50, Apip, Crebl2, Tc2n, Hsd17b7, Agbl4, LOC100504141, Atp2c2, Actrt3, E030011O05Rik, Sema5a, Nos1, 5330425B07Rik, Fkbp11, Nucb2, 1700018P08Rik, Ndn, Ero1b, Col19a1, Ptms, 4930478M09Rik,
Klk1, Heatr6, 5830490A12Rik, Retreg1, Pde2a, A930005N03Rik, Cela1, 4833410I11Rik, Mideas, E430016F16Rik, 4930486A15Rik, C78282, D630045J12Rik, Extl3, Npy1r, Lbh, App, Gm8479, Fut1, Sostdc1, Cyp2b13, Osbpl6, 1810053B23Rik, Lvrn, 4833420L08Rik,
Dbt, Cdc42ep1, BC068281, LOC100043315, Edem2, Galnt2, C87114, Ntrk3, Reg3a, Brd10, Bbln, 1810007D17Rik, 4930442G15Rik, Prss3b, Zyg11a, Cdc16, Nme7, 6030458A19Rik, Tube1, 4930571B16Rik, Fry, Tmem97, AY036118, Spink1, Mecr,
Pitpnm3, Bckdk, Sycn, Fdft1, Foxm1, B3galt6, Igfbpl1, Sfxn2, Atxn1l, C76614, Ang, Als2, LOC100504083, C77583, D17Ertd191e, Pnlip, Pnliprp1, Ak4, Rab27b, Foxa2, 1700092E19Rik, Trappc12, Bcl9l, Nsmce4a, Rab3d,
0610040A22Rik, Lrriq3, Hsd17b13, 9430063H18Rik, Cela2a, Mnt, Klk1b5, Pcdha11, Arf3, 4930480K23Rik, Reg2, Cimip5, Psen1, Zfp133-ps, Rhou, 4930433M22Rik, Scrt2, Slc12a1, Cabp2, E130308A19Rik, Gm15270, Gm9947, Itpr2, Tmed6, Serpini2,
1810019D21Rik, Umps, CML3, Tmem184a, 4930425K24Rik, Scara5, Kctd14, Kat6b, Chid1, Crot, Aldh1l2, Cpb1, AU015777, Atp13a2, 4930403L11Rik, Cacna2d2, Rnase1, Rap1gapos, Zfp622, 1110014L15Rik, Usp20, Srsf6, Zfp383, Gamt, 1700082C02Rik,
Larp1, Dnaaf4, Dnajc17, Fbxo31, 4933424G05Rik, Ubxn11, Zfp865, Muc4, Zfand2a, H2ap, Lsm6, Krtap1-5, Tead2, 8030451A03Rik, Tmem238, Klf12, Atp13a1, Nrxn1, 4921539H07Rik, Rxra, Cckar, 1700069L16Rik, 4933414I06Rik, AU022706, 1810010K12Rik,
Socs7, Defa-rs2, Acad10, 4933404I11Rik, Gabbr1, AU018877, AU022479, 4833428L15Rik, Krtap9-3, Vps9d1, Cpa1, Hkdc1, Celf2, Pou2f1, Wasf3, Vsx1, Srcap, Dap, Pcdhb11, 4930477O15Rik, C77144, Clps, 3300002I10Rik, Pcmtd1, 1700036A12Rik,
Creb5, Acer3, LOC100503873, Gm11681, Phgdh, 1810073G21Rik, Pck2, C820005J03Rik, A230102O21Rik, Gm9222, AU022899, Psmg4, Derl3, Ddx54, Gm10857, Tacr1, D8Ertd28e, Edem1, AU021720, Fstl4, Acss1, Reep5, Nupr1, Hamp2, Wars1,
Gm12072, H3c14, Pde4b, Irak1, Rnf114, Krt84, Prkd2, B830004H01Rik, Gcg, Dapk3, Got2, Alg5, Ercc1, Mrap, Xbp1, Apc2, 2310016G11Rik, Bltp3a, Fgf21, Tap1, Krtap7-1, AA517631, Usmg2, Prrg2, Htr4,
4930517E11Rik, Ntn1, Afmid, Sry, Trmu, F11r, 2810404M03Rik, Gm5112, 5730552O08Rik, 1700018A14Rik, GM4250, Neurod2, Fam78b, A730009L09Rik, 1810008B01Rik, Golgb1, LOC100504674, 4632433K11Rik, Chrnb2, Faxc, AU022138, 4933403J19Rik, Lcmt1, Nmral1, Ajm1,
D6Ertd588e, Mt1, Tmem214, Mocs3, Gnal, 5033405D04Rik, AU022852, Aldh7a1, C80278, Mcfd2, 9530046B11Rik, Tmem44, Pole3, Otog, Krtap22-2, 4933438A12Rik, 9430006E15Rik, 2810410P21Rik, Ankrd10, BC049349, Exd2, Hes7, Cox8c, Stc2, Rptn,
Magea6, LOC100502834, Nfatc2, Eif2a, Foxe3, Cox4i2, 4930551I15Rik, D1Ertd86e, Klk1b7-ps, C78893, Arpc5, Ift88os, LOC100503038, Mmp24, Rabl6, A330102K18Rik, Cuzd1, Msgn1, Btbd17, Hsbp1l1, GM2717, Krtap5-1, C80678, 4933415J04Rik, Cdk16,
Tas1r3, Parp16, Cited4, Tff2, Tyk2, C79123, Atp8a1, Zfp142, Tcf25, Trim62, Gprc5d, AI132709, Ufm1, Tnk1, Dhx34, Cyp39a1, Pigq, Gm9754, 3100002H20Rik, 1700063K16Rik, AU021977, Atpsckmt, Ppfibp1, Tmed11, Kdf1,
4930529K09Rik, Cela3b, Prkn, Rgs11, Agap1, Fkbp7, C79870, D4Ertd117e, Nfatc4, Ctrb1, Prss2, Cars2, 1810059H22Rik, Slc16a6, Mrpl19, Asns, Gal, E130116L18Rik, 4932443L11Rik, Kif6, 4833446E11Rik, Slc38a10, Klk1b3, Glt8d2, Itprid2,
Fgf3, Ccdc69, Ppp2cb, 4930516K23Rik, Gak, Nat3, C230006B20, Ldah, Kcnq2, C76669, Prss29, Eif2b2, Wdr37, 9530003O04Rik, Chmp5, Erp27, D5Ertd159e, 2410024F20Rik, Trabd, Top2a, AA408954, Rps4x, AU024605, D17Ertd589e, Rrbp1,
Cel, Hs3st4, Mettl17, D430018E03Rik, Trnp1, 4930423D22Rik, Sugp1, AI844685, Zfp64, 4930517N10Rik, 6230426I18Rik, Erc1, D930048N14Rik, Rbm47, Bhlha15, LOC100502726, 6530401F13Rik, Fzd10os, Krtap28-13, 1810018F18Rik, 4933401L05Rik, Reg3b, Krtap8-1, Ccdc124, Rab26,
Wee2, Eftud2, Tmco5a, Gcat, Nkd1, Gga1, AI849538, Fam163b, Cttn, C030004M13Rik, A430091L06Rik, Oprm1, 4932432N04Rik, Onecut3, Tpcn1, 4930439G18Rik, Krt76, Zbtb47, 1700010L04Rik, Pla2g1b, Fbxo43, Yju2b, Rint1, 4930529F21Rik, Ehf,
Reg1, AI428936, Uhmk1, Prdx4, Mknk1, 4930565D16Rik, Nkd2, 4930442H23Rik, 1500002K03Rik, 4933432K03Rik, Ang3, Wdr4, Pih1d1, 1600014C10Rik, Defa-rs12, Pdzd11, LOC100504522, Kdm2a, 8430437B07Rik, Cnnm3, H2bw2, Tigd5, Mc3r, Krtap3-3, Kcnip1,
Ccser1, Ccpg1, Septin14, AI317158, Lemd1, Sh3bgr, 4930512B01Rik, C230072F16Rik, Nudt22, 4933433M23Rik, Prame62, Gls, Brd3os, Foxa3, Sstr4, Rabepk, Ids, 4930435F05Rik, Smyd1, 4930448K20Rik, Qsox2, Tgfbr2, 0610039K10Rik, Pfdn5, Ptf1a,
Cilk1, D7Ertd526e, Htra3, 6330412A17Rik, Csnk1a1, Rbm17, Ctrl, Reg3d, 2310001K24Rik, Slc35h1, 3830422I06Rik, Arfgap3, 2900022B07Rik, 4930425F17Rik, Nxph2, Nipsnap2, 4933415A04Rik, Ankzf1, Wdr18, Magt1, 5330427O13Rik, Dmbt1, Arrdc1, D15Ertd180e, Rgs20,
Rbpjl, 1700045I11Rik, Krtap5-5, Lypla1, Ctrc, Krt81, Snn, Slc39a5, Chac1, 2610021J01Rik, AI428301, Kcnd2, B630019K06Rik, Krtap13-1, Gbf1, 4931409D07Rik, Cpa2, Bola3, Zg16, Klk1b24, Anapc7, 6430500D05Rik, Zfp771, AU021745, Fzd3,
Enho, Mta1, Nr5a2, 4933435G04Rik, Muc1, Stxbp4, Rap1gap, Usp43, Prss3, Crlf1, Nphs1, Srrm3os, Krt31, Tmem275, C81600, C87436, 5830437K03Rik, Chst2, Hbs1l, Or1e36-ps1, 4930443G03Rik, H1f6, Terf2, Chrm3, 3110037L02Rik,
1810012K16Rik, AW049021, Zfp689, Eif2ak4, Ggh, 4933421D24Rik, 2610201A13Rik, Sec62, Lrch4, Defb45, Ube2f, Avpr1b, Sel1l, Dennd6b, Gatm, 5830461L22Rik, 5430434N17Rik, Gp2, Eda, Cfap298, LOC100503167, Edar, Utf1, Deptor, 4930483O08Rik,
Slc6a9, Eif2d, Aqp6, Cbs, Wac, Adcy5, C79818, C87499, Pramel7, 4933437F24Rik, Bcl7a, Mrpl1, 4921518B13Rik, C2cd2, Lrp8os1, Haghl, Sema7a, 4930556N13Rik, 4933431C10Rik, Bsnd, Gm15234, 4930422C21Rik, Ogt, 4921509O07Rik, Selenof,
Kcnh3, Tas2r119, Entpd7, 9330198I05Rik, Pnliprp2, C030018P15Rik, Col25a1, Ppy, Cimip2c, Gm3579, Dnajc11, Pdia2, Mdn1, Nkx2-3, Prpsap1, Pcbd1, Tle6

Gene list: pancreas
